# negative regulation of termination of RNA polymerase II transcription, poly(A)-coupled

Organism: Mus musculus
Source: Gene Ontology annotations
Aspect: biological process
Evidence codes: IBA biological aspect of ancestor; IEA electronic annotation; ISO sequence orthology; ISS sequence or structural similarity

Any process that stops, prevents or reduces the frequency, rate or extent of termination of RNA polymerase II transcription, poly(A)-coupled.

Genes annotated directly (2):
- Scaf4 (SR-related CTD-associated factor 4): involved in, ISS; IBA; ISO
- Scaf8 (SR-related CTD-associated factor 8): involved in, ISS; IEA; ISO

Identifier: GO:2000805
Parent terms: is a negative regulation of termination of RNA polymerase II transcription; is a regulation of termination of RNA polymerase II transcription, poly(A)-coupled
Regulates: negatively regulates termination of RNA polymerase II transcription, poly(A)-coupled
